Organism: Homo sapiens
Source: miEAA, GO Annotations indirect mature

microRNAs (25):
hsa-miR-31-5p, hsa-miR-15a-5p, hsa-miR-490-5p, hsa-miR-215-5p, hsa-miR-942-3p, hsa-miR-18a-5p, hsa-miR-494-3p, hsa-miR-1827, hsa-miR-1-3p, hsa-miR-26b-5p, hsa-miR-129-5p, hsa-miR-8055, hsa-miR-128-3p, hsa-miR-138-5p, hsa-miR-29a-3p, hsa-miR-27b-3p, hsa-miR-192-5p, hsa-miR-10a-5p, hsa-miR-195-5p, hsa-miR-124-3p, hsa-miR-4802-3p, hsa-miR-1304-5p, hsa-miR-6765-5p, hsa-miR-335-5p, hsa-miR-218-5p

microRNA set: response to pain (GO:0048265)
